Organism: Xenopus laevis
Source: Alliance of Genome Resources disease annotations
Evidence codes: IEA electronic annotation

Associated genes (2):
- kcnk9.L (potassium channel, two pore domain subfamily K, member 9 L homeolog): implicated via orthology, IEA based on KCNK9 (Hsa)
- kcnk9.S (potassium channel, two pore domain subfamily K, member 9 S homeolog): implicated via orthology, IEA based on KCNK9 (Hsa)

Disease: Birk-Barel syndrome
A syndrome that is characterized by intellectual disability, hypotonia, hyperactivity and facies, has material basis in heterozygous mutation in the KCNK9 gene on chromosome 8q24.
Identifier: DOID:0050675
Synonyms: BIBARS; Birk-Barel intellectual disability dysmorphism syndrome; Birk-Barel mental retardation dysmorphism syndrome; KCNK9-RELATED CONDITION; mental retardation with hypotonia and facial dysmorphism
Parent terms: is a autosomal dominant disease; is a intellectual disability; is a syndrome; is a Muscle Hypotonia; is a Craniofacial Abnormalities
